sternopleural bristle
Drosophila melanogaster, Alliance of Genome Resources curated wild-type expression

Macrochaeta of the adult mesothoracic preepisternum. There are four of these.

Identifier: FBbt:00004315
Parent terms: is a mesothoracic bristle; is a macrochaeta; is a adult thoracic mechanosensory chaeta; part of mesothoracic preepisternum

Genes expressed here (1):
- ac (achaete): (third instar larval stage, immunohistochemistry) PMID:18586088; (prepupal stage, immunohistochemistry) PMID:18586088
